Organism: Homo sapiens
Source: Harmonizome dataset InterPro Predicted Protein Domain Annotations
Set type: protein domain
Association: protein-protein domain associations by sequence similarity to domain signatures
Measurement: association by computational motif search

Genes (9):
- HTR1A (5-hydroxytryptamine receptor 1A)
- HTR1B (5-hydroxytryptamine receptor 1B)
- HTR1D (5-hydroxytryptamine receptor 1D)
- HTR1E (5-hydroxytryptamine receptor 1E)
- HTR1F (5-hydroxytryptamine receptor 1F)
- HTR2A (5-hydroxytryptamine receptor 2A)
- HTR2B (5-hydroxytryptamine receptor 2B)
- HTR2C (5-hydroxytryptamine receptor 2C)
- HTR5A (5-hydroxytryptamine receptor 5A)

Gene list: 5-hydroxytryptamine receptor family
Link: https://www.ebi.ac.uk/interpro/entry/IPR002231
